Organism: Schizosaccharomyces pombe
Source: PomBase single-locus phenotype annotations

Genes whose perturbation gives this phenotype (8):
- ccr4 (CCR4-Not complex subunit Ccr4): ccr4delta (deletion, cell growth assay) PMID:28031482
- lsm1 (mRNA-decapping complex subunit Lsm1): lsm1delta (deletion, cell growth assay) PMID:28031482
- erh1 (protein erh1): erh1delta (deletion, cell growth assay) PMID:23145069
- pka1 (cAMP-dependent protein kinase catalytic subunit Pka1): pka1delta (deletion, cell growth assay) PMID:7498728
- csk1 (cyclin-dependent kinase-activating kinase Csk1): csk1delta (deletion, cell growth assay) PMID:9857180
- pdc1 (protein pdc1): pdc1delta (deletion, cell growth assay) PMID:28031482
- pdc2 (topoisomerase II-associated deadenylation-dependent mRNA-decapping factor): pdc2delta (deletion, cell growth assay) PMID:28031482
- edc3 (mRNA-decapping enhancer Edc3): edc3delta (deletion, cell growth assay) PMID:28031482

Phenotype: slow cell population growth during recovery from stationary phase
A cell population phenotype in which a cell population grows more slowly than normal when the population has been in stationary phase and is then placed in conditions that allow recovery.
Identifier: FYPO:0002067
Parent terms: is a slow vegetative cell population growth
